# visual behavior

Organism: Drosophila melanogaster
Source: Gene Ontology annotations
Aspect: biological process
Evidence codes: IDA direct assay; IMP mutant phenotype; ISS sequence or structural similarity; NAS non-traceable author statement

The behavior of an organism in response to a visual stimulus.

Genes annotated directly (14):
- b (black): involved in, IMP PMID:15878647
- cac (cacophony): involved in, NAS PMID:11715043
- CG4476 (uncharacterized protein): involved in, IMP PMID:17443808
- Fic (Fic domain-containing protein): involved in, IMP PMID:22544313
- Galphas (G protein alpha subunit s): involved in, NAS PMID:11715043
- mbm (mushroom body miniature): involved in, IDA PMID:17494699
- mnb (minibrain): involved in, IMP PMID:7857639
- nAChRalpha7 (nicotinic Acetylcholine Receptor alpha7): involved in, IMP PMID:16494528
- nonA (no on or off transient A): involved in, NAS PMID:11715043
- ogre (optic ganglion reduced): involved in, ISS PMID:9769729
- osk (oskar): involved in, IMP PMID:19543525
- Sema2a (Semaphorin 2a): involved in, IMP PMID:8269517
- verm (vermiform): involved in, IMP PMID:18428030
- VGAT (Vesicular GABA Transporter): involved in, IDA PMID:20435823

Further genes annotated to more specific terms (7):
ninaE, Dop1R1, Ih, Pp1-87B, Syn, tay, Ekar

Identifier: GO:0007632
Synonyms: behavioral response to visual stimulus; behavioural response to visual stimulus; visual behaviour
Parent terms: is a behavior; is a response to light stimulus
Child terms with annotated genes: pattern orientation (1); optokinetic behavior (4); visual learning (3)
